Childhood-Onset Schizophrenia
Homo sapiens, Enrichr library Rare Diseases GeneRIF Gene Lists

Set type: genes associated with a disease
Resource: https://www.ncbi.nlm.nih.gov/gene/about-generif

Genes (48):
- IGFBP3 (insulin like growth factor binding protein 3)
- MAOA (monoamine oxidase A)
- HTR2C (5-hydroxytryptamine receptor 2C)
- DGCR6L (DiGeorge syndrome critical region gene 6 like)
- MDK (midkine)
- FKBP5 (FKBP prolyl isomerase 5)
- MTHFR (methylenetetrahydrofolate reductase)
- DISC1 (DISC1 scaffold protein)
- TIMP4 (TIMP metallopeptidase inhibitor 4)
- SLC6A4 (solute carrier family 6 member 4)
- MECP2 (methyl-CpG binding protein 2)
- NRG1 (neuregulin 1)
- TPH2 (tryptophan hydroxylase 2)
- GALC (galactosylceramidase)
- TPH1 (tryptophan hydroxylase 1)
- GSK3B (glycogen synthase kinase 3 beta)
- GRIN1 (glutamate ionotropic receptor NMDA type subunit 1)
- MLC1 (modulator of VRAC current 1)
- CACNA1C (calcium voltage-gated channel subunit alpha1 C)
- CLDN5 (claudin 5)
- DLG1 (discs large MAGUK scaffold protein 1)
- NTRK2 (neurotrophic receptor tyrosine kinase 2)
- IGF1R (insulin like growth factor 1 receptor)
- BDNF (brain derived neurotrophic factor)
- SNAP25 (synaptosome associated protein 25)
- HLA-DQB1 (major histocompatibility complex, class II, DQ beta 1)
- GABRE (gamma-aminobutyric acid type A receptor subunit epsilon)
- FOXP2 (forkhead box P2)
- MYT1L (myelin transcription factor 1 like)
- PRODH (proline dehydrogenase 1)
- IGF1 (insulin like growth factor 1)
- DAOA (D-amino acid oxidase activator)
- DGCR6 (DiGeorge syndrome critical region gene 6)
- PRTFDC1 (phosphoribosyl transferase domain containing 1)
- DEL22Q11.2 (Chromosome 22q11.2 deletion syndrome, distal)
- COMT (catechol-O-methyltransferase)
- DBH (dopamine beta-hydroxylase)
- GAD1 (glutamate decarboxylase 1)
- ADARB1 (adenosine deaminase RNA specific B1)
- NOS1AP (nitric oxide synthase 1 adaptor protein)
- DTNBP1 (dystrobrevin binding protein 1)
- ESR1 (estrogen receptor 1)
- GRIN2B (glutamate ionotropic receptor NMDA type subunit 2B)
- GRIN3A (glutamate ionotropic receptor NMDA type subunit 3A)
- GH1 (growth hormone 1)
- LRTOMT (leucine rich transmembrane and O-methyltransferase domain containing)
- IRS1 (insulin receptor substrate 1)
- MIR9-1 (microRNA 9-1)
